Organism: Rattus norvegicus
Source: Rat Genome Database disease ontology annotations
Evidence codes: ISO sequence orthology

Genes annotated directly (1):
- Vcp (valosin-containing protein): ISO from ClinVar PMID:28492532

Disease: REM sleep behavior disorder
A sleep disorder that involves abnormal behavior including the acting out of violent or dramatic dreams during the sleep phase with rapid eye movement.
Identifier: DOID:9091
Synonyms: rapid eye movement sleep behavior disorder; Rapid eye movement sleep behaviour disorder; REM Behavior Disorder; REM behavior disorders; REM sleep behaviour disorder
Parent terms: is a REM Sleep Parasomnias
